LSP1 (Homo sapiens): relations recorded in MSigDB transcription factor motif sets

LSP1 has its expression controlled by ETS2; IRF1; REPIN1; SRF; STAT1; STAT2; TCF3; ZEB1.